Organism: Homo sapiens
Source: Enrichr library Rummagene transcription factors
Set type: gene sets mined from supplementary tables of open-access papers
Resource: https://rummagene.com/

Genes (15):
GNA11 GNAQ GNAS IDH1 IDH2 JAK2 JAK3 KDR KEAP1 KIT KRAS MAP2K1 MAP2K2 MET MLH1

Gene set: PMC7471930-Data Sheet 1.docx-1-GATA3 GATA3
Study: PMC7471930
